# MP:0011084 lethality at weaning, incomplete penetrance

Organism: Mus musculus
Source: Enrichr library MGI Mammalian Phenotype 2017
Set type: genes associated with a phenotype

Genes (37):
Atp8a2 Bckdk Clcn3 Cntnap1 Dnm2 Dsg3 Fgf9 Fgfr3 Hcn2 Hey2 Hpse2 Htr2c Kcnj6 Kit Lpin1 Map3k11 Nes Nfix Ostm1 Pfkm Plcb1 Ptprc Rora Sema3a Sfn
Slc35c1 Slc6a5 Slc9a1 Snap91 Sox10 Stx1a Tshr Twsg1 Vax1 Vipr1 Zbtb20 Zfp423
